Organism: Homo sapiens
Source: Human Protein Atlas

Genes (224):
SMPD2, ZSCAN5A, MLF1, LRRC71, COMMD4, DNAH10, ARL9, ZNF487, RSPH10B2, TBC1D3C, MYO7A, BTG4, KCNK13, LMNTD1, CCDC74A, CIMIP6, DAW1, TBC1D3, LRRC74B, ZBBX, CFAP95, SPAG8, TTC16, LRRC46, ZNHIT2,
VWA3B, TAF7L, RSPH9, ALX4, DNAAF19, CFAP57, DNAI2, DRC2, GPX4, C19orf18, DRC5, MEA1, IFI27L1, CLDND2, ZMYND10, MINDY4, DNAAF3, DNAAF1, SLC9C2, AGBL2, C1orf141, KIF27, ABHD4, MNS1, PPP1R42,
DCDC2C, GLB1L, ERICH3, IFT122, DNAAF8, SPOCD1, CEP41, APOBEC4, CFAP276, M1AP, CFAP77, DEUP1, GALNS, CFAP300, DYNLRB2, TEX264, CIB2, FAM229B, CCDC157, ZMYND12, TEKT2, C11orf97, CCDC34, FLACC1, CFAP299,
ADGB, TSNAXIP1, KIF9, DRC7, RGS22, ODAD4, PRND, LRRC73, MMS19, LRRC51, IQUB, LPAR3, ULK4, CFAP221, FUZ, CFAP92, LRTOMT, LRRC52, C2orf92, ELOF1, TSPAN6, SPAG6, MROH7, MEIG1, NSUN7,
TTLL10, NSMCE1, SLC7A4, CCDC74B, EFCAB6, DNAI1, TSGA10, DGCR6L, UMODL1, DRC10, SPAG17, TTLL4, CDKL4, SPATA20, PIH1D2, CCDC89, MORN5, CDC16, RUVBL2, FER1L5, DNAI3, C16orf46, TTLL6, NEK5, NXF3,
STYXL1, NEDD8-MDP1, ZDHHC11, CFAP206, IL13RA2, CFAP100, FAM81B, MED19, GPAT2, NDUFAF3, FLVCR2, SHARPIN, ZNF474, TEX26, CFAP107, ODAD2, ZNF20, FANK1, RSPH10B, ANKMY1, NAA40, CFAP45, EXOSC4, MARCHF10, SAXO4,
LRRC18, EFHB, TTC34, FOXD1, DNAH3, FHAD1, CFAP184, TMEM232, CFAP58, SPATA18, TTC29, CFAP210, CFAP53, SPA17, MTX1, PSENEN, LRRC9, C10orf67, ODAD1, TEKT4, DYNC2I1, CCDC60, ERICH2, DRC1, DUSP18,
RIBC2, ANKRD54, C6orf118, LRRC27, NBAS, SNUPN, ARMC3, DNAH12, CDC14A, RFX2, POLR1C, ALDH1A2, MROH9, TMEM190, EFCAB10, SPATA33, PRSS12, RIBC1, LETM2, TSPEAR, RPL26L1, FAAH, CFAP43, DNAAF6, CCDC187,
JHY, DLEC1, TBC1D3D, SYNJ2BP-COX16, AKAP14, STMND1, DNAI4, CIMIP2C, ENSG00000274944, CCDC33, CFAP298, ISYNA1, CFAP99, MYO1H, TUBB4B, SETD4, IQCN, COPRS, CFAP141, CFAP119, TOMM34, CCNA1, CDC20B, OBP2A

Gene class: Tissue expression cluster 56: Ciliated tissues - Cilium organization
